Relations of Homo sapiens NOP53 in MSigDB transcription factor motif sets, through Pathway Commons

NOP53 has its expression controlled by EGR1; EGR2; EGR3; ELK1; SP1.